Organism: Danio rerio
Source: FishEnrichr library GO Biological Process GeneRIF Predicted zscore
Set type: genes predicted for the term from their co-expression with genes already linked to it

Genes (96):
adgrg6, ajuba, akap12b, amotl2a, and1, and2, apela, asb11, bmp7a, boc, brd2a, carm1, ccnd1, cdkn1ca, cdon, cenpw, col18a1a, col1a1a, col2a1b, col4a5, col4a6, crabp2a, ctcf, cxcr4a, dbx1b,
ddx39ab, dkc1, dla, dld, dvl2, elavl1a, etv4, etv5b, ezh2, fbl, fbln1, fgf3, fgfr1a, fgfr2, foxh1, foxi1, fras1, fzd7a, gli2a, gpc4, gsc, hdac1, her8a, hes1, hmcn2,
hoxd4a, id1, igf2bp1, mmp11a, mych, nanog, neurog1, nipblb, nog1, notch3, olig4, pcdh18b, pcna, pip5k1aa, plrg1, pou5f3, prim1, rac1a, sae1, sfrp1a, slc43a1a, smarca4a, smo, snai1a, snu13b,
snw1, sox11a, sox11b, sox19a, sox21a, sox5, ssrp1a, stm, tbx16, tdgf1, tfap2a, tfap2c, tp53, vangl2, vap, vgll4l, vox, vrtn, wnt11, wnt5b, yap1

Gene list: ear development (GO:0043583)
